Disease: VACTERL association
Species: Homo sapiens
Database: Rat Genome Database disease ontology annotations
Description: A syndrome that is characterized by the presence of at least three of the following: vertebral defects, anal atresia, cardiac defects, tracheo-esophageal fistula, renal anomalies, and limb abnormalities.
Identifier: DOID:14679
Synonyms: VACTEL association; VACTERL/VATER association; VACTERL Syndrome; VATER Association; Vertebral Anal Tracheoesophageal Esophageal Radial anomalies; vertebral defects, anal atresia, tracheoesophageal fistula with esophageal atresia, and radial dysplasia
Parent terms: is a imperforate anus; is a congenital heart disease; is a syndrome; is a Congenital Limb Deformities; is a Tracheoesophageal Fistula
Child terms with annotated genes: X-linked VACTERL association (5)
Evidence codes: EXP inferred from experiment; IAGP association of genotype and phenotype; ISO sequence orthology; ISS sequence or structural similarity

Genes annotated directly (13):
- CDH23 (cadherin related 23): IAGP from ClinVar PMID:28492532
- FN1 (fibronectin 1): ISO PMID:14986037
- FOXF1 (forkhead box F1): IAGP from ClinVar PMID:2629409
- GLI2 (GLI family zinc finger 2): ISO PMID:11172440
- GLI3 (GLI family zinc finger 3): ISO PMID:11172440
- HOXD13 (homeobox D13): EXP from CTD PMID:19006232
- LOXHD1 (lipoxygenase homology PLAT domains 1): IAGP from ClinVar; IAGP from ClinVar PMID:24033266
- MYH14 (myosin heavy chain 14): IAGP from ClinVar
- PCSK5 (proprotein convertase subtilisin/kexin type 5): EXP from CTD PMID:18519639; ISO PMID:18519639; ISS from MouseDO
- SHANK1 (SH3 and multiple ankyrin repeat domains 1): IAGP from ClinVar
- SHH (sonic hedgehog signaling molecule): ISO PMID:12632369
- TRAP1 (TNF receptor associated protein 1): IAGP from ClinVar PMID:25741868
- TUBB4A (tubulin beta 4A class IVa): IAGP from ClinVar PMID:25741868

Genes annotated directly: ISS from MouseDO (5):
IFT172, QSOX1, CPLANE2, TBC1D32, DYNC2H1

Further genes annotated to more specific terms (5):
ZIC3 SALL1 FANCB BAZ1A PTEN
